KSR1
Homo sapiens, miEAA, miRTarBase mature

microRNAs (5):
- hsa-miR-140-3p
- hsa-miR-218-5p
- hsa-miR-378a-3p
- hsa-miR-4286
- hsa-miR-548e-5p
